GO term: regulation of early endosome to late endosome transport
Species: Rattus norvegicus
Database: Gene Ontology annotations
Description: Any process that modulates the frequency, rate or extent of early endosome to late endosome transport.
Identifier: GO:2000641
Parent terms: is a regulation of intracellular transport; is a regulation of vesicle-mediated transport
Regulates: regulates early endosome to late endosome transport
Child terms with annotated genes: negative regulation of early endosome to late endosome transport (2); positive regulation of early endosome to late endosome transport (9)
Aspect: biological process
Evidence codes: IEA electronic annotation; IMP mutant phenotype; ISO sequence orthology; TAS traceable author statement

Genes annotated directly (10):
- Chmp3 (charged multivesicular body protein 3): involved in, IEA; ISO
- Dennd10 (DENN domain containing 10): involved in, ISO
- Dnajc13 (DnaJ heat shock protein family (Hsp40) member C13): involved in, IEA; ISO
- ENSRNOG00000067941: involved in, IEA
- Map2k1 (mitogen activated protein kinase kinase 1): involved in, TAS PMID:19565474; IEA
- Map2k2 (mitogen activated protein kinase kinase 2): involved in, TAS PMID:19565474; IEA
- Mapk1 (mitogen activated protein kinase 1): involved in, TAS PMID:19565474; IEA
- Mapk3 (mitogen activated protein kinase 3): involved in, TAS PMID:19565474; IEA
- Sh3glb1 (SH3 domain -containing GRB2-like endophilin B1): involved in, IMP PMID:18768694
- Src (SRC proto-oncogene, non-receptor tyrosine kinase): involved in, ISO

Further genes annotated to more specific terms (11):
- Rdx (radixin)
- Msn (moesin)
- Snx3 (sorting nexin 3)
- Rab21 (RAB21, member RAS oncogene family)
- Ezr (ezrin)
- Dab2 (DAB adaptor protein 2)
- Mtmr2 (myotubularin related protein 2)
- Nf2 (NF2, moesin-ezrin-radixin like (MERLIN) tumor suppressor)
- Vps11 (VPS11 core subunit of CORVET and HOPS complexes)
- Snx12 (sorting nexin 12)
- Ptpn23 (protein tyrosine phosphatase, non-receptor type 23)
